Organism: Homo sapiens
Source: Harmonizome dataset TISSUES Text-mining Tissue Protein Expression Evidence Scores
Set type: tissue
Association: protein-tissue associations from automated text-mining of biomedical literature
Measurement: association by text-mining

Genes (11):
GUSB, ZNF830, PIGB, CR2, BDKRB2, EFS, GOLPH3, YME1L1, BTC, ATP2C1, HSP90AA1

Set: hydathode
A specialized pore on the leaves of higher plants that functions in the exudation of water. (BRENDA Tissue and Enzyme Source Ontology, BTO_0004957)
